Legionellosis
Mus musculus, miEAA, KEGG mature

microRNAs (108):
- mmu-let-7e-5p
- mmu-let-7i-5p
- mmu-miR-1187
- mmu-miR-1198-5p
- mmu-miR-122-5p
- mmu-miR-1224-5p
- mmu-miR-124-3p
- mmu-miR-125b-5p
- mmu-miR-129-1-3p
- mmu-miR-129-2-3p
- mmu-miR-133a-3p
- mmu-miR-136-5p
- mmu-miR-142a-3p
- mmu-miR-146a-5p
- mmu-miR-146b-5p
- mmu-miR-148a-3p
- mmu-miR-148b-3p
- mmu-miR-150-5p
- mmu-miR-152-3p
- mmu-miR-15a-5p
- mmu-miR-181a-5p
- mmu-miR-181b-5p
- mmu-miR-182-5p
- mmu-miR-188-3p
- mmu-miR-1896
- mmu-miR-190a-5p
- mmu-miR-1960
- mmu-miR-19a-3p
- mmu-miR-1a-3p
- mmu-miR-1b-5p
- mmu-miR-203-3p
- mmu-miR-207
- mmu-miR-210-5p
- mmu-miR-221-3p
- mmu-miR-223-3p
- mmu-miR-23a-3p
- mmu-miR-23a-5p
- mmu-miR-24-3p
- mmu-miR-26a-5p
- mmu-miR-27a-3p
- mmu-miR-291b-3p
- mmu-miR-296-3p
- mmu-miR-297a-5p
- mmu-miR-297b-3p
- mmu-miR-297b-5p
- mmu-miR-297c-5p
- mmu-miR-298-5p
- mmu-miR-3057-3p
- mmu-miR-3063-3p
- mmu-miR-3095-5p
- mmu-miR-3097-3p
- mmu-miR-3097-5p
- mmu-miR-31-5p
- mmu-miR-3110-5p
- mmu-miR-324-3p
- mmu-miR-327
- mmu-miR-342-3p
- mmu-miR-343
- mmu-miR-3471
- mmu-miR-3473c
- mmu-miR-3473d
- mmu-miR-351-5p
- mmu-miR-362-5p
- mmu-miR-377-3p
- mmu-miR-381-3p
- mmu-miR-410-5p
- mmu-miR-425-5p
- mmu-miR-434-3p
- mmu-miR-466a-3p
- mmu-miR-466a-5p
- mmu-miR-466b-3p
- mmu-miR-466c-3p
- mmu-miR-466d-3p
- mmu-miR-466d-5p
- mmu-miR-466e-3p
- mmu-miR-466e-5p
- mmu-miR-466f-3p
- mmu-miR-466g
- mmu-miR-466i-5p
- mmu-miR-466k
- mmu-miR-466l-3p
- mmu-miR-466l-5p
- mmu-miR-466m-3p
- mmu-miR-466n-3p
- mmu-miR-466o-3p
- mmu-miR-466p-3p
- mmu-miR-466p-5p
- mmu-miR-467g
- mmu-miR-489-3p
- mmu-miR-503-5p
- mmu-miR-511-3p
- mmu-miR-5119
- mmu-miR-5125
- mmu-miR-5127
- mmu-miR-539-3p
- mmu-miR-541-5p
- mmu-miR-669f-3p
- mmu-miR-669h-3p
- mmu-miR-669k-3p
- mmu-miR-669m-3p
- mmu-miR-674-5p
- mmu-miR-706
- mmu-miR-717
- mmu-miR-743a-3p
- mmu-miR-743b-3p
- mmu-miR-7b-5p
- mmu-miR-9-5p
- mmu-miR-98-5p
